GO Biological Process Annotations
Organism: Homo sapiens
Source: Harmonizome
curated annotations of genes with biological processes

CELSR1, VANGL2 (lateral sprouting involved in lung morphogenesis; The process in which a branch forms along the side of the lung epithelial tube. (Gene Ontology, GO_0060490))
LRP6 (canonical wnt signaling pathway involved in cardiac neural crest cell differentiation involved in heart development; The series of molecular signals initiated by binding of a Wnt protein to a frizzled family receptor on the surface of the target cell, followed by propagation of the signal via beta-catenin, and ending with a change in transcription of target genes involved in cardiac neural crest cell differentiation. (Gene Ontology, GO_0061310))
FXN, NFS1 (iron incorporation into metallo-sulfur cluster; The incorporation of iron into a metallo-sulfur cluster. (Gene Ontology, GO_0018283))
LIG1 (okazaki fragment processing involved in mitotic dna replication; Any DNA replication, Okazaki fragment processing that is involved in mitotic cell cycle DNA replication. (Gene Ontology, GO_1903461))
EDN1, EDN2, NOD2 (regulation of prostaglandin-endoperoxide synthase activity; Any process that modulates the rate, frequency or prostaglandin-endoperoxide synthase activity. Prostaglandin-endoperoxide synthase activity is the catalysis of the reaction: arachidonate + donor-H2 + 2 O2 = prostaglandin H2 + acceptor + H2O. (Gene Ontology, GO_0060584))
GHRL, JAK2, MBD5 (positive regulation of growth hormone receptor signaling pathway; Any process that increases the rate, frequency or extent of the growth hormone receptor signaling pathway. The growth hormone receptor signaling pathway is the series of molecular signals generated as a consequence of growth hormone receptor binding to its physiological ligand. (Gene Ontology, GO_0060399))
CD74, KLF4, MAP2K5, MIF, TIRAP, TNF (regulation of chemokine (c-x-c motif) ligand 2 production; Any process that modulates the frequency, rate or extent of chemokine (C-X-C motif) ligand 2 production. (Gene Ontology, GO_2000341))
GUCY1A1, TLR2 (response to defense-related nitric oxide production by other organism involved in symbiotic interaction; Any process that results in a change in state or activity of a cell or an organism (in terms of movement, secretion, enzyme production, gene expression, etc.) as a result of nitric oxide produced as a defense response by a second organism, where the two organisms are in a symbiotic interaction. (Gene Ontology, GO_0052551))
LEF1, NKX3-1, RUVBL2 (negative regulation of estrogen receptor binding; Any process that stops, prevents, or reduces the frequency, rate or extent of estrogen receptor binding, interacting selectively with an estrogen receptor. (Gene Ontology, GO_0071899))
PTPN2 (negative regulation of tyrosine phosphorylation of stat6 protein; Any process that stops, prevents, or reduces the frequency, rate or extent of the introduction of a phosphate group to a tyrosine residue of a Stat6 protein. (Gene Ontology, GO_0042527))
IFIT1, IRF3, MICB, MUL1, TARBP2 (negative regulation of defense response to virus by host; Any host process that results in the inhibition of antiviral immune response mechanisms, thereby facilitating viral replication. The host is defined as the larger of the organisms involved in a symbiotic interaction. (Gene Ontology, GO_0050689))
ATP2B4 (calcium ion import across plasma membrane; The directed movement of calcium ions from outside of a cell, across the plasma membrane and into the cytosol. (Gene Ontology, GO_0098703))
ADAT2 (trna wobble adenosine to inosine editing; The process in which an adenosine in position 34 of a tRNA is post-transcriptionally converted to inosine. (Gene Ontology, GO_0002100))
BMP7, HNF1B, PAX2, PAX8 (regulation of mesenchymal cell apoptotic process involved in nephron morphogenesis; Any process that modulates the occurrence or rate of mesenchymal stem cell death by apoptotic process that contributes to the shaping of the nephron. (Gene Ontology, GO_0072039))
CTNS, SLC1A1, SLC1A4, SLC38A7, SLC3A1, SLC7A9 (sulfur amino acid transport; The directed movement of amino acids containing sulfur (cystine, methionine and their derivatives) into, out of or within a cell, or between cells, by means of some agent such as a transporter or pore. (Gene Ontology, GO_0000101))
DLL4, PTF1A, SIX3 (regulation of retina development in camera-type eye; Any process that modulates the frequency, rate or extent of retina development in camera-type eye. (Gene Ontology, GO_1902866))
IL1RN, ZNF675 (negative regulation of interleukin-1-mediated signaling pathway; Any process that stops, prevents or reduces the frequency, rate or extent of interleukin-1-mediated signaling pathway. (Gene Ontology, GO_2000660))
NRP1, SEMA3A (gonadotrophin-releasing hormone neuronal migration to the hypothalamus; The directional movement of a gonadotrophin-releasing hormone producing neuron from the nasal placode to the hypothalamus. (Gene Ontology, GO_0021828))
NTRK3, TNR (regulation of axon extension involved in regeneration; Any process that modulates the frequency, rate or extent of axon extension involved in regeneration. (Gene Ontology, GO_0048690))
CTNNBIP1, MYLK3 (regulation of vascular permeability involved in acute inflammatory response; Any process that modulates the extent to which blood vessels can be pervaded by fluid contributing to an acute inflammatory response. (Gene Ontology, GO_0002528))
PRKCQ, TNFSF4 (positive regulation of t-helper 2 cell activation; Any process that activates or increases the frequency, rate or extent of T-helper 2 cell activation. (Gene Ontology, GO_2000570))
ATP2A2 (calcium ion import into sarcoplasmic reticulum; The directed movement of calcium ions into a sarcoplasmic reticulum. (Gene Ontology, GO_1990036))
BMP2, BMP5, DKK3, REST (negative regulation of cortisol biosynthetic process; Any process that stops, prevents, or reduces the frequency, rate or extent of cortisol biosynthetic process. (Gene Ontology, GO_2000065))
PDCD6IP, SDC1, SDC4, SDCBP (positive regulation of extracellular vesicular exosome assembly; Any process that activates or increases the frequency, rate or extent of extracellular vesicular exosome assembly. (Gene Ontology, GO_1903553))
HTR1A, HTR1B (adenylate cyclase-inhibiting serotonin receptor signaling pathway; The series of molecular signals generated as a consequence of a serotonin receptor binding to its physiological ligand, where the pathway proceeds with inhibition of adenylyl cyclase and a subsequent decrease in the concentration of cyclic AMP (cAMP). (Gene Ontology, GO_0007198))
SMO (mesenchymal to epithelial transition involved in metanephric renal vesicle formation; A transition where a mesenchymal cell establishes apical/basolateral polarity,forms intercellular adhesive junctions, synthesizes basement membrane components and becomes an epithelial cell that will contribute to the shaping of the metanephric renal vesicle. (Gene Ontology, GO_0072285))
NOS1AP, RNF207 (positive regulation of voltage-gated potassium channel activity involved in ventricular cardiac muscle cell action potential repolarization)
TREM2 (regulation of c-c chemokine receptor ccr7 signaling pathway; Any process that modulates the frequency, rate or extent of C-C chemokine receptor CCR7 signaling pathway. (Gene Ontology, GO_1903080))
EIF2AK3, EIF2B1, EIF2B3, EIF2B4, EIF2B5, RBM4 (negative regulation of translation in response to stress; Any process that stops, prevents or reduces the rate of translation as a result of a stimulus indicating the organism is under stress. (Gene Ontology, GO_0032055))
DAB1, LHX1, OLIG3, RELN (spinal cord motor neuron migration; The orderly movement of a spinal cord motor neuron from one site to another. A spinal cord motor neuron is a motor neuron that passes from the spinal cord toward or to a muscle and conducts an impulse that causes movement. (Gene Ontology, GO_0097476))
